Disease: hereditary spastic paraplegia 11
Species: Rattus norvegicus
Database: Rat Genome Database disease ontology annotations
Description: A hereditary spastic paraplegia that has material basis in mutation in the SPG11 gene on chromosome 15q21.
Identifier: DOID:0110764
Synonyms: autosomal recessive spastic paraplegia 11; autosomal recessive spastic paraplegia complicated with thin corpus callosum; autosomal recessive spastic paraplegia type 11; autosomal recessive spastic paraplegia with mental impairment and thin corpus callosum; Hsp-Tcc; Nakamura-Osame syndrome
Parent terms: is a autosomal recessive disease; is a intellectual disability; is a syndrome; is a hereditary spastic paraplegia; is a Agenesis of Corpus Callosum
Evidence codes: ISO sequence orthology; ISS sequence or structural similarity

Genes annotated directly (131):
- Abca4 (ATP binding cassette subfamily A member 4): ISO from ClinVar PMID:11017087
- Actn2 (actinin alpha 2): ISO from ClinVar PMID:25741868
- Adar (adenosine deaminase, RNA-specific): ISO from ClinVar PMID:28492532
- Adcy5 (adenylate cyclase 5): ISO from ClinVar PMID:11310626
- Ago2 (argonaute RISC catalytic component 2): ISO from ClinVar PMID:25741868
- Als2 (alsin Rho guanine nucleotide exchange factor ALS2): ISO from ClinVar PMID:11586298
- Arhgef9 (Cdc42 guanine nucleotide exchange factor 9): ISO from ClinVar PMID:28492532
- Atm (ATM serine/threonine kinase): ISO from ClinVar PMID:11526498
- Atp13a2 (ATPase cation transporting 13A2): ISO from ClinVar PMID:16964263
- Atp1a3 (ATPase Na+/K+ transporting subunit alpha 3): ISO from ClinVar PMID:20301294
- Braf (B-Raf proto-oncogene, serine/threonine kinase): ISO from ClinVar PMID:17551924
- Brca1 (BRCA1, DNA repair associated): ISO from ClinVar PMID:15146557
- Cacna1a (calcium voltage-gated channel subunit alpha1 A): ISO from ClinVar PMID:25741868
- Cacna1s (calcium voltage-gated channel subunit alpha1 S): ISO from ClinVar PMID:25741868
- Capn1 (calpain 1): ISO from ClinVar PMID:25741868
- Cask (calcium/calmodulin dependent serine protein kinase): ISO from ClinVar PMID:25741868
- Ccdc88c (coiled-coil and HOOK domain protein 88C): ISO from ClinVar PMID:18414213
- Cep41 (centrosomal protein 41): ISO from ClinVar PMID:22246503
- Chchd10 (coiled-coil-helix-coiled-coil-helix domain containing 10): ISO from ClinVar PMID:24934289
- Chd3 (chromodomain helicase DNA binding protein 3): ISO from ClinVar PMID:22495309
- Chd7 (chromodomain helicase DNA binding protein 7): ISO from ClinVar PMID:17684005
- Cic (capicua transcriptional repressor): ISO from ClinVar PMID:25741868
- Clcn1 (chloride voltage-gated channel 1): ISO from ClinVar PMID:10430417
- Clcn4 (Cl-/H+ antiporter 4): ISO from ClinVar PMID:28492532
- Col11a1 (collagen type XI alpha 1 chain): ISO from ClinVar PMID:28492532
- Col2a1 (collagen type II alpha 1 chain): ISO from ClinVar PMID:17078022
- Col4a1 (collagen type IV alpha 1 chain): ISO from ClinVar PMID:17078022
- Col5a1 (collagen type V alpha 1 chain): ISO from ClinVar PMID:25741868
- Col6a2 (collagen type VI alpha 2 chain): ISO from ClinVar PMID:11381124
- Col6a3 (collagen type VI alpha 3 chain): ISO from ClinVar PMID:15689448
- Col9a3 (collagen type IX alpha 3 chain): ISO from ClinVar PMID:25741868
- Cox20 (cytochrome c oxidase assembly factor COX20): ISO from ClinVar PMID:25741868
- Cp (ceruloplasmin): ISO from ClinVar PMID:16629161
- Csmd1 (CUB and Sushi multiple domains 1): ISO from ClinVar PMID:25741868
- Ctnnb1 (catenin beta 1): ISO from ClinVar PMID:23033978
- Cul4b (cullin 4B): ISO from ClinVar PMID:25741868
- Dars2 (aspartyl-tRNA synthetase 2 (mitochondrial)): ISO from ClinVar PMID:17384640
- Dcx (doublecortin): ISO from ClinVar PMID:10369164
- Dhdds (dehydrodolichyl diphosphate synthase subunit): ISO from ClinVar PMID:28492532
- Dmd (dystrophin): ISO from ClinVar PMID:14695533
- Dok7 (docking protein 7): ISO from ClinVar PMID:16794080
- Dync1h1 (dynein cytoplasmic 1 heavy chain 1): ISO from ClinVar PMID:18466635
- Echs1 (enoyl-CoA hydratase, short chain 1): ISO from ClinVar PMID:16199547
- Ezh1 (enhancer of zeste 1 polycomb repressive complex 2 subunit): ISO from ClinVar PMID:25741868
- Fa2h (fatty acid 2-hydroxylase): ISO from ClinVar PMID:15337768
- Fga (fibrinogen alpha chain): ISO from ClinVar PMID:25741868
- Fus (Fus RNA binding protein): ISO from ClinVar PMID:19251627
- Gabrb2 (gamma-aminobutyric acid type A receptor subunit beta 2): ISO from ClinVar PMID:25741868
- Gamt (guanidinoacetate N-methyltransferase): ISO from ClinVar PMID:15108290
- Gars1 (glycyl-tRNA synthetase 1): ISO from ClinVar PMID:25741868
- Gbe1 (1,4-alpha-glucan branching enzyme 1): ISO from ClinVar PMID:14755501
- Gls (glutaminase): ISO from ClinVar PMID:25741868
- Gnb1 (G protein subunit beta 1): ISO from ClinVar PMID:25741868
- Grin1 (glutamate ionotropic receptor NMDA type subunit 1): ISO from ClinVar PMID:25741868
- Grin2b (glutamate ionotropic receptor NMDA type subunit 2B): ISO from ClinVar PMID:25741868
- Hfe (homeostatic iron regulator): ISO from ClinVar PMID:10381492
- Hnrnpdl (heterogeneous nuclear ribonucleoprotein D-like): ISO from ClinVar PMID:24647604
- Hspb1 (heat shock protein family B (small) member 1): ISO from ClinVar PMID:22734906
- Ifih1 (interferon induced with helicase C domain 1): ISO from ClinVar PMID:25620204
- Ighmbp2 (immunoglobulin mu DNA binding protein 2): ISO from ClinVar PMID:25741868
- Ino80 (INO80 complex ATPase subunit): ISO from ClinVar PMID:25741868
- Kcnb1 (potassium voltage-gated channel subfamily B member 1): ISO from ClinVar PMID:1881453
- Kcnc3 (potassium voltage-gated channel subfamily C member 3): ISO from ClinVar PMID:28492532
- Kcnj2 (potassium inwardly-rectifying channel, subfamily J, member 2): ISO from ClinVar PMID:11371347
- Kdm5c (lysine demethylase 5C): ISO from ClinVar PMID:19826449
- Kif1a (kinesin family member 1A): ISO from ClinVar PMID:25265257
- Kif4a (kinesin family member 4A): ISO from ClinVar PMID:25741868
- Kirrel3 (kirre like nephrin family adhesion molecule 3): ISO from ClinVar PMID:25741868
- Kmt2e (lysine methyltransferase 2E): ISO from ClinVar PMID:25741868
- Lmna (lamin A/C): ISO from ClinVar PMID:25741868
- Lrp5 (LDL receptor related protein 5): ISO from ClinVar PMID:25741868
- Magel2 (MAGE family member L2): ISO from ClinVar PMID:27195816
- Mboat7 (membrane bound acylglycerophosphatidylinositol O-acyltransferase MBOAT7): ISO from ClinVar PMID:25741868
- Med12 (mediator complex subunit 12): ISO from ClinVar PMID:25741868
- Mef2c (myocyte enhancer factor 2C): ISO from ClinVar PMID:25741868
- Mfsd8 (major facilitator superfamily domain containing 8): ISO from ClinVar PMID:17564970
- Mrps34 (mitochondrial ribosomal protein S34): ISO from ClinVar PMID:25741868
- Msto1 (misato mitochondrial distribution and morphology regulator 1): ISO from ClinVar PMID:25741868
- mt-Atp6 (ATP synthase 6, mitochondrial): ISO from ClinVar PMID:11198506; ISO from ClinVar PMID:19626676
- mt-Nd4 (NADH dehydrogenase 4, mitochondrial): ISO from ClinVar PMID:14581685
- Mvk (mevalonate kinase): ISO from ClinVar PMID:10369261
- Myo7a (myosin VIIA): ISO from ClinVar PMID:25404053
- Naa15 (N(alpha)-acetyltransferase 15, NatA auxiliary subunit): ISO from ClinVar PMID:25741868
- Ndufaf6 (NADH:ubiquinone oxidoreductase complex assembly factor 6): ISO from ClinVar PMID:25741868
- Nhs (NHS actin remodeling regulator): ISO from ClinVar PMID:14564667
- Nono (non-POU domain containing, octamer-binding): ISO from ClinVar PMID:25741868
- Nsd2 (nuclear receptor binding SET domain protein 2): ISO from ClinVar PMID:25741868
- Nubpl (NUBP iron-sulfur cluster assembly factor, mitochondrial): ISO from ClinVar PMID:20818383
- Nudt2 (nudix hydrolase 2): ISO from ClinVar PMID:25741868
- Nus1 (NUS1 dehydrodolichyl diphosphate synthase subunit): ISO from ClinVar PMID:25741868
- Opa1 (OPA1, mitochondrial dynamin like GTPase): ISO from ClinVar PMID:17722006
- Pax5 (paired box 5): ISO from ClinVar; ISO from ClinVar PMID:35094443
- Pdha1 (pyruvate dehydrogenase E1 subunit alpha 1): ISO from ClinVar PMID:20958858
- Piezo2 (piezo-type mechanosensitive ion channel component 2): ISO from ClinVar PMID:25741868
- Pla2g6 (phospholipase A2 group VI): ISO from ClinVar PMID:16783378
- Polg (DNA polymerase gamma, catalytic subunit): ISO from ClinVar PMID:15477547
- Polr3a (RNA polymerase III subunit A): ISO from ClinVar PMID:25339210
- Pten (phosphatase and tensin homolog): ISO from ClinVar PMID:10555148
- Puf60 (poly-U binding splicing factor 60): ISO from ClinVar PMID:25741868
- Rtn4ip1 (reticulon 4 interacting protein 1): ISO from ClinVar PMID:28492532
- Ryr1 (ryanodine receptor 1): ISO from ClinVar PMID:20583297
- Sacs (sacsin molecular chaperone): ISO from ClinVar PMID:18465152
- Scn2a (sodium voltage-gated channel alpha subunit 2): ISO from ClinVar PMID:25741868
- Slc34a3 (solute carrier family 34 member 3): ISO from ClinVar PMID:16358214
- Slc6a1 (solute carrier family 6 member 1): ISO from ClinVar PMID:25741868
- Smarca4 (SWI/SNF related BAF chromatin remodeling complex subunit ATPase 4): ISO from ClinVar PMID:25741868
- Spast (spastin): ISO from ClinVar PMID:11843700
- Spg11 (SPG11 vesicle trafficking associated, spatacsin): ISO from CTD; ISO from OMIM; ISO from ClinVar PMID:16199547; 1 more
- Spop (speckle type BTB/POZ protein): ISO from ClinVar PMID:25741868
- Sptan1 (spectrin, alpha, non-erythrocytic 1): ISO from ClinVar PMID:25741868
- Stub1 (STIP1 homology and U-box containing protein 1): ISO from ClinVar PMID:10330192
- Tbc1d24 (TBC1 domain family, member 24): ISO from ClinVar PMID:16855591
- Tbcd (tubulin folding cofactor D): ISO from ClinVar PMID:25741868
- Tbck (TBC1 domain containing kinase): ISO from ClinVar PMID:25741868
- Tbr1 (T-box brain transcription factor 1): ISO from ClinVar PMID:25741868
- Tceal1 (transcription elongation factor A like 1): ISO from ClinVar PMID:25741868
- Tfg (trafficking from ER to golgi regulator): ISO from ClinVar PMID:23479643
- Tgfb1 (transforming growth factor, beta 1): ISO from ClinVar PMID:10973241
- Thap1 (THAP domain containing 1): ISO from ClinVar PMID:25741868
- Tmco1 (transmembrane and coiled-coil domains 1): ISO from ClinVar PMID:25741868
- Tomm70 (translocase of outer mitochondrial membrane 70): ISO from ClinVar PMID:25741868
- Trmu (tRNA mitochondrial 2-thiouridylase): ISO from ClinVar PMID:19732863
- Trpv4 (transient receptor potential cation channel, subfamily V, member 4): ISO from ClinVar PMID:10463355
- Ttn (titin): ISO from ClinVar PMID:23396983
- Tuba1a (tubulin, alpha 1A): ISO from ClinVar PMID:23361065
- Ubap1 (ubiquitin-associated protein 1): ISO from ClinVar PMID:25741868
- Ube3a (ubiquitin protein ligase E3A): ISO from ClinVar PMID:25212744
- Vps13a (vacuolar protein sorting 13 homolog A): ISO from ClinVar PMID:25741868
- Vps13d (vacuolar protein sorting 13 homolog D): ISO from ClinVar PMID:25741868
- Washc5 (WASH complex subunit 5): ISO from ClinVar PMID:25741868
- Yars1 (tyrosyl-tRNA synthetase 1): ISO from ClinVar PMID:25741868

Genes annotated directly: ISO from ClinVar (24):
Crebbp Satb2 Kmt2b Dhx30 mt-Co1 Dnm1 Bdp1 Stt3a Taf1 Myh7 Elovl4 Snrnp200 Slc6a3 Flna Fgfr1 Arsb Fat4 Pmpcb Arid1b Samhd1 Atp7a Ehmt1 Usp9x Prkce
